Relations of Homo sapiens TLCD1 in curated interaction databases, through Pathway Commons

TLCD1 interacts with AQP6 (IntAct/BioGRID) [PMID 32296183]; ATP2A1 (BioGRID) [PMID 33961781]; ATP2A3 (BioGRID) [PMID 33961781]; BSCL2 (BioGRID) [PMID 33961781]; CD40 (IntAct/BioGRID) [PMID 32296183]; CREB3L1 (IntAct/BioGRID) [PMID 32296183]; CRELD1 (BioGRID) [PMID 33961781]; EBP (IntAct/BioGRID) [PMID 32296183]; FXYD3 (IntAct/BioGRID) [PMID 32296183]; SH2D3C (IntAct/BioGRID) [PMID 31980649]; SLC39A12 (IntAct/BioGRID) [PMID 28514442]; SLC6A15 (IntAct/BioGRID) [PMID 28514442, 33961781]; SPPL2B (IntAct/BioGRID) [PMID 28514442, 33961781]; SSMEM1 (IntAct/BioGRID) [PMID 32296183]; TCTN2 (IntAct/BioGRID) [PMID 26638075]; TCTN3 (IntAct/BioGRID) [PMID 26638075]; TMEM14B (IntAct/BioGRID) [PMID 32296183]; TMEM80 (IntAct/BioGRID) [PMID 32296183].